Set: zellweger
Species: Homo sapiens
Database: Harmonizome dataset GeneRIF Biological Term Annotations
Set type: biological term
Association: gene-biological term associations from literature-supported statements describing functions of genes
Measurement: association by literature curation

Genes (7):
- PEX6 (peroxisomal biogenesis factor 6)
- PEX5 (peroxisomal biogenesis factor 5)
- PEX16 (peroxisomal biogenesis factor 16)
- PEX13 (peroxisomal biogenesis factor 13)
- OCTN3 (organic cation transporter 3)
- PEX14 (peroxisomal biogenesis factor 14)
- PEX1 (peroxisomal biogenesis factor 1)
